Organism: Mus musculus
Source: miEAA, GO Annotations indirect mature

microRNAs (9):
mmu-miR-3064-5p, mmu-miR-5124a, mmu-miR-3087-3p, mmu-miR-3085-3p, mmu-miR-129-2-3p, mmu-miR-199a-5p, mmu-miR-129-1-3p, mmu-miR-1199-5p, mmu-miR-342-3p

microRNA set: pseudouridine synthesis (GO:0001522)
